Organism: Mus musculus
Source: Enrichr library TRRUST Transcription Factors 2019
Set type: curated targets of a transcription factor
Resource: https://www.grnpedia.org/trrust/

Genes (10):
Ccnd1 Csf2 Dmp1 Hes1 Hif1a Il23a Myc Rel Relb Snd1

Gene set: NFKB2 mouse
